Regulator: mmu-miR-221-3p
Species: Mus musculus
Database: RegNetwork

Targets (431):
St8sia1, Kcna1, Wdpcp, Pcdha5, Fgf14, Nlrp5, Tmem25, Klhl32, Myog, Krit1, Slc25a11, Zfpm2, Pcdh19, Nova1, Rala, Dnajc14, Vapb, Nipal4, Mapre1, Gm5089, E2f2, Magi1, Fbxl20, Mrgpre, Bmerb1,
Shtn1, Ap3m1, Ptgr3, Timp3, Rgs8, Stxbp6, Vkorc1l1, Tasor, Las1l, Prrg3, Mapk10, Mfsd2a, Dcun1d4, Tfip11, Gria4, Fnip2, Tmub1, Cpne8, Ankib1, Loxl3, Cd244a, Cfap157, Thnsl1, Cenpo, Slc6a1,
Nlrp4a, Inhbe, Atxn2, Map3k7, Mex3a, Agps, Eppin, Trabd2b, Pkia, Psmd9, Ctcf, Tlk1, AI987944, Atp6v1b2, Rpp14, Atad2b, Qki, Ywhag, 2810408A11Rik, Ca7, Fbxo28, Bnip3, N4bp2l1, Kcnj6, Gcnt2,
Polr1d, Socs1, Pcdha3, Sec62, Sybu, Bean1, Adipor1, Fbxo41, Dhx9, Tcf4, Foxn2, AW146154, Lrfn2, Fermt2, Pogz, Hoxd13, Mga, Camk1d, Gpm6a, Paip2, Trp53inp1, Slitrk5, Zfp385a, Esrp1, Dcaf12,
Nrk, Zeb2, Fos, Klc1, Fbxw22, Arnt, Kif16b, Cxcl12, Phf2, BC025446, Zbtb39, Raf1, Cdkn1c, Slc13a1, Haus4, C80913, Tsc22d3, Ccdc15, BC031353, Irf2, Nsmce4a, Nfyb, Atxn1, Pcdha12, Styx,
Pkdcc, Prune1, Gpr155, Nufip2, Nr6a1, Celf1, Zfp629, AI593442, Kansl1, Pcdha6, Wdfy1, Eif4e3, Ankrd52, Tle3, Susd5, Fam135a, Tardbp, Wdr47, Zfp704, Stmn1, Gal3st4, Socs2, Tcf12, Hectd2, Efcab14,
Slc23a3, Tmem176b, Nfkbil1, Sec31b, Clvs2, Tmcc1, Mpp7, Usp48, Rimbp2, Eif3j1, Reln, Emx2, Rc3h2, Chchd2l2, Chd8, Rab1, Nap1l5, Gnai3, Gbx2, Zfp420, Ubn2, Map3k10, 6430550D23Rik, Phex, Zfp654,
Smarca5, Bmf, Dcun1d1, Plat, Camta1, Bcl2l11, Cep120, Srp9, Tbr1, Uba1, Rnf44, Ppp6c, Ntf3, Cpe, Ppm1d, Atpaf1, Mier3, Cept1, Kcnh1, Pcdha10, Pafah1b1, Pdcd10, Atp1a1, Taok1, Ube2j1,
Ppfia3, Eml6, Ddhd1, Pcdha11, Rsbn1l, Eif5a2, Pcdhac2, Ppp3r1, Crem, Rreb1, Ackr3, Cd2ap, Zbtb1, Pgk1, Rph3a, Ddit4, Tm2d2, Trps1, Adam22, B3gat3, Steep1, Foxp2, Bbc3, Hmgxb4, Nkiras1,
Lifr, Vezf1, Galnt18, Ran, Ghr, Fam53b, Fat2, Brwd3, Zmym2, Tiparp, Rnps1, Ets2, Hnrnpa0, 4921524J17Rik, H3f3a, Amigo1, Myo10, F13a1, Araf, Abl2, 1700129C05Rik, Agfg1, Nnt, Dkk2, Arhgef7,
Ubap2l, Nop9, Tlnrd1, Kctd6, Ddx3y, Dnajc25, Morf4l1, Ap3b2, Slc4a4, Lsr, Ajap1, Auts2, Cep70, Tox, Megf11, Ankhd1, Hmbox1, Fcrl1, Asb4, Bmp2k, Cnot2, Plcl2, Sh3pxd2b, Gnb3, Esr1,
Gm5142, Crebzf, Mysm1, Med1, Lhfpl2, Fancd2, Arf4, Rfx7, Nlk, Nectin1, Xlr4b, Sparcl1, Ambn, Sestd1, Lmx1a, Cdc40, Arid1a, Tpbg, Khdrbs3, Magi2, Oser1, Spdl1, Dach1, Cd4, Cdkn1b,
Pcdha9, Caprin2, Opa3, Pcdha8, Pcdha1, Zfp36l2, Ptprz1, Arid3b, Aptx, Hnrnpa3, Vwc2l, Zfp593, Hipk1, Irx5, Slco1a4, Bmx, Fmr1, Pak1, Kcnh2, Dmwd, Azi2, Prss36, Srsf2, Pcdhac1, Krt81,
Sema6d, Art3, Pbx3, Ark2c, Dgke, Cic, Selenot, Zfp113, Paip1, Braf, Pcdha2, Rab3gap1, Scn11a, Mylip, Socs4, Fam114a2, 2510009E07Rik, Gpbp1, Lclat1, Dennd1b, Fndc3a, Chmp4b, Socs7, Cdk19, Washc2,
Fam3c, Wasf1, Etv3, Cacnb4, Smc3, Mapk8, Zmat3, Nfat5, Rbm24, Cabyr, Aak1, Ets1, Ankrd29, Pggt1b, Angptl2, Aadacl2fm1, Tsc22d4, Rassf5, Sncb, Cbfb, Adam11, Sdc2, Tnrc6b, Ccdc27, Mllt6,
Gabra1, Cnr1, Mccc2, Igdcc4, Plppr1, Cpped1, Sema3b, AI314180, Igf2bp2, Gab1, Umod, Ola1, Dpp8, Ptx3, Dnal1, Kpna2, Tmed8, Ly6c1, Zfp760, Epc1, Btg2, Slc25a37, Adgrd1, Atp1b1, Zmat1,
Cryba4, Sun2, Serpinf1, Dmrt3, Ralgapa1, Insig1, Pcdha7, Zfp148, Mapk6, Midn, Ms4a7, Axin2, Kcmf1, Kit, Ddx3x, Spats2l, Nab1, Tacc1, Kmt2a, Nfatc3, Tbx22, Chsy1, Pcdha4, Lcp1, Zfp606,
Stap1, Hspa8, Tmem51, Trit1, Gnai2, Ptchd1
